# xenophagy

Organism: Sus scrofa
Source: Gene Ontology annotations
Aspect: biological process
Evidence codes: IBA biological aspect of ancestor; IEA electronic annotation

The selective degradation of intracellular pathogen or some part of an intracellular pathogen (e.g. viral capsid) by macroautophagy.

Genes annotated directly (2):
- CALCOCO2 (calcium binding and coiled-coil domain 2): involved in, IBA; IEA
- LGALS8 (galectin 8): involved in, IEA

Identifier: GO:0098792
Parent terms: is a macroautophagy; part of defense response to other organism
